# PMC3348545-NIHMS263168-supplement-3.pdf-390-ZNF45 ZNF45

Organism: Homo sapiens
Source: Enrichr library Rummagene transcription factors
Set type: gene sets mined from supplementary tables of open-access papers
Resource: https://rummagene.com/

Genes (47):
- ZNF180 (zinc finger protein 180)
- CKM (creatine kinase, M-type)
- ZNF708 (zinc finger protein 708)
- ZNF90 (zinc finger protein 90)
- ERCC2 (ERCC excision repair 2, TFIIH core complex helicase subunit)
- NKPD1 (NTPase KAP family P-loop domain containing 1)
- ERCC1 (ERCC excision repair 1, endonuclease non-catalytic subunit)
- ZNF490 (zinc finger protein 490)
- BCAM (basal cell adhesion molecule (Lutheran blood group))
- PVR (PVR cell adhesion molecule)
- TOMM40 (translocase of outer mitochondrial membrane 40)
- KLC3 (kinesin light chain 3)
- FOSB (FosB proto-oncogene, AP-1 transcription factor subunit)
- ZNF728 (zinc finger protein 728)
- ZNF112 (zinc finger protein 112)
- MARK4 (microtubule affinity regulating kinase 4)
- ZNF726 (zinc finger protein 726)
- ZNF284 (zinc finger protein 284)
- BLOC1S3 (biogenesis of lysosomal organelles complex 1 subunit 3)
- ZNF235 (zinc finger protein 235)
- BCL3 (BCL3 transcription coactivator)
- CLASRP (CLK4 associating serine/arginine rich protein)
- ZNF595 (zinc finger protein 595)
- POLR1G (RNA polymerase I subunit G)
- APOC2 (apolipoprotein C2)
- APOC1 (apolipoprotein C1)
- CEACAM20 (CEA cell adhesion molecule 20)
- CLPTM1 (CLPTM1 regulator of GABA type A receptor forward trafficking)
- RELB (RELB proto-oncogene, NF-kB subunit)
- EXOC3L2 (exocyst complex component 3 like 2)
- APOE (apolipoprotein E)
- NECTIN2 (nectin cell adhesion molecule 2)
- CBLC (Cbl proto-oncogene C)
- CEACAM19 (CEA cell adhesion molecule 19)
- RTN2 (reticulon 2)
- ZNF221 (zinc finger protein 221)
- CEACAM16 (CEA cell adhesion molecule 16, tectorial membrane component)
- GEMIN7 (gem nuclear organelle associated protein 7)
- ZNF880 (zinc finger protein 880)
- ZNF117 (zinc finger protein 117)
- TRAPPC6A (trafficking protein particle complex subunit 6A)
- ZNF296 (zinc finger protein 296)
- ZNF718 (zinc finger protein 718)
- PPP1R13L (protein phosphatase 1 regulatory subunit 13 like)
- ZNF732 (zinc finger protein 732)
- ZNF716 (zinc finger protein 716)
- APOC4 (apolipoprotein C4)

Study: PMC3348545
